Organism: Homo sapiens
Source: Enrichr library BioPlanet 2019
Set type: genes taking part in a curated pathway
Resource: https://tripod.nih.gov/bioplanet/

Genes (14):
- C2 (complement C2)
- C3 (complement C3)
- C4A (complement C4A (Chido/Rodgers blood group))
- C4B (complement C4B (Chido/Rodgers blood group))
- C4BPA (complement component 4 binding protein alpha)
- C4BPB (complement component 4 binding protein beta)
- CD46 (CD46 molecule)
- CD55 (CD55 molecule (Cromer blood group))
- CFB (complement factor B)
- CFH (complement factor H)
- CFHR3 (complement factor H related 3)
- CFI (complement factor I)
- CR1 (complement C3b/C4b receptor 1 (Knops blood group))
- PROS1 (protein S)

Set: Complement cascade regulation
